# diphenylpyraline

Organism: Homo sapiens
Source: DSigDB
Evidence: ChEMBL activity

Targets (1):
- CYP2D6 (cytochrome P450 family 2 subfamily D member 6 (gene/pseudogene)): AC50 6309.57 nM; Potency 6309.6 nM
